Disease: West Nile fever
Species: Rattus norvegicus
Database: Alliance of Genome Resources disease annotations
Description: A viral infectious disease that results in infection, has material basis in West Nile virus (Orthoflavivirus nilense), which is transmitted by Culex and transmitted by Aedes mosquitoes. The infection has symptom fever, has symptom sore throat, has symptom headache, has symptom body ache, has symptom nausea, has symptom maculopapular rash and has symptom vomiting.
Identifier: DOID:2366
Synonyms: West Nile fever meningitis; West Nile Fever meningoencephalitis; West Nile Fever Myelitis; WEST NILE VIRUS, SUSCEPTIBILITY TO
Parent terms: is a Flavivirus Infections; is a Arbovirus Encephalitis
Evidence codes: IEA electronic annotation

Associated genes (4):
- Rfc1 (replication factor C subunit 1): implicated via orthology, IEA based on RFC1 (Hsa)
- Ccr5 (C-C motif chemokine receptor 5): implicated via orthology, IEA based on CCR5 (Hsa)
- S100b (S100 calcium binding protein B): marker via orthology, IEA based on S100B (Hsa)
- Kir3dl1 (killer cell immunoglobulin like receptor, three Ig domains and long cytoplasmic tail 1): implicated via orthology, IEA based on KIR3DS1 (Hsa)
